Organism: Homo sapiens
Source: Gene Ontology annotations
Aspect: molecular function
Evidence codes: IBA biological aspect of ancestor; IDA direct assay; IEA electronic annotation; IPI physical interaction; ISS sequence or structural similarity; TAS traceable author statement

Genes annotated directly (20):
- ACTA1 (actin alpha 1, skeletal muscle): enables, TAS PMID:10508519
- ACTC1 (actin alpha cardiac muscle 1): enables, IPI with UniProtKB:O62854 PMID:16611632; IDA PMID:19799913; IBA
- ARFGEF1 (ARF guanine nucleotide exchange factor 1): enables, IPI with MYO9A PMID:15644318; IPI with MYO9B PMID:15644318
- CALD1 (caldesmon 1): enables, IEA; IBA
- DMD (dystrophin): enables, IDA (occurs in platelet) PMID:16803572
- GIPC1 (GIPC PDZ domain containing family member 1): enables, ISS; IEA
- HAP1 (huntingtin associated protein 1): enables, IBA
- KIRREL1 (kirre like nephrin family adhesion molecule 1): enables, IPI with MYO1C PMID:21402783
- LARP6 (La ribonucleoprotein 6, translational regulator): enables, IPI with MYH9 PMID:20603131; IPI with MYH10 PMID:20603131
- MLPH (melanophilin): enables, IPI with MYO5A PMID:11980908; IBA
- MYBPC1: enables, IDA PMID:31025394; IDA PMID:31264822; IEA
- MYBPC3: enables, IDA PMID:10024460; IEA
- MYRIP: enables, IBA; IEA
- NPHS1 (NPHS1 adhesion molecule, nephrin): enables, IPI with MYO1C PMID:21402783
- RALA (RAS like proto-oncogene A): enables, IPI with MYO1C PMID:24056301
- RHOA (ras homolog family member A): enables, IPI with MYO9B PMID:15644318
- TRAK1 (trafficking kinesin protein 1): enables, IBA
- TRAK2 (trafficking kinesin protein 2): enables, IBA
- TRIM32 (tripartite motif containing 32): enables, ISS; IEA
- USH2A (usherin): enables, IPI with MYO7B PMID:31644917; IEA

Genes annotated directly: enables, IEA (6):
- CNGA3 (cyclic nucleotide gated channel subunit alpha 3)
- STX1A (syntaxin 1A)
- ANKS4B (ankyrin repeat and sterile alpha motif domain containing 4B)
- TRPM7 (transient receptor potential cation channel subfamily M member 7)
- ARFGEF2 (ARF guanine nucleotide exchange factor 2)
- VEZT (vezatin, adherens junctions transmembrane protein)

Further genes annotated to more specific terms (48):
- CALML4 (calmodulin like 4)
- CORO1A (coronin 1A)
- CXCR4 (C-X-C motif chemokine receptor 4)
- GCSAM (germinal center associated signaling and motility)
- GRIA1 (glutamate ionotropic receptor AMPA type subunit 1)
- GSN (gelsolin)
- IQGAP3 (IQ motif containing GTPase activating protein 3)
- LIMCH1 (LIM and calponin homology domains 1)
- LLGL1 (LLGL scribble cell polarity complex component 1)
- LLGL2 (LLGL scribble cell polarity complex component 2)
- LMTK2 (lemur tail kinase 2)
- MYH8
- MYL12A
- MYL12B
- MYL2
- MYL3
- MYL4
- MYL9
- MYLK2
- MYO19
- MYOC (myocilin)
- NKD2 (NKD inhibitor of Wnt signaling pathway 2)
- NPC1L1 (NPC1 like intracellular cholesterol transporter 1)
- PYCARD (PYD and CARD domain containing)
- RAB10 (RAB10, member RAS oncogene family)
- RAB11A (RAB11A, member RAS oncogene family)
- RAB11B (RAB11B, member RAS oncogene family)
- RAB14 (RAB14, member RAS oncogene family)
- RAB25 (RAB25, member RAS oncogene family)
- RAB27A (RAB27A, member RAS oncogene family)
- RAB27B (RAB27B, member RAS oncogene family)
- RAB39B (RAB39B, member RAS oncogene family)
- RAB3A (RAB3A, member RAS oncogene family)
- RAB3B (RAB3B, member RAS oncogene family)
- RAB3C (RAB3C, member RAS oncogene family)
- RAB3D (RAB3D, member RAS oncogene family)
- RAB6A (RAB6A, member RAS oncogene family)
- RAB6B (RAB6B, member RAS oncogene family)
- RAB8A (RAB8A, member RAS oncogene family)
- SHROOM1 (shroom family member 1)
- SHROOM4 (shroom family member 4)
- SPATA6 (spermatogenesis associated 6)
- SPATA6L (spermatogenesis associated 6 like)
- SPTBN5 (spectrin beta, non-erythrocytic 5)
- STXBP5 (syntaxin binding protein 5)
- STXBP5L (syntaxin binding protein 5L)
- TOM1 (target of myb1 membrane trafficking protein)
- TRIOBP (TRIO and F-actin binding protein)

GO term: myosin binding
Binding to a myosin; myosins are any of a superfamily of molecular motor proteins that bind to actin and use the energy of ATP hydrolysis to generate force and movement along actin filaments.
Identifier: GO:0017022
Parent terms: is a cytoskeletal protein binding
Child terms with annotated genes: myosin I binding (1); myosin V binding (17); myosin light chain binding (8); myosin heavy chain binding (13); myosin II binding (12); myosin VI binding (3)
